Relations of Homo sapiens F2 in curated interaction databases, through Pathway Commons

F2 interacts with AANAT (HPRD) [PMID 11427721]; ACE2 (BioGRID) [PMID 36057605]; ADGRG2 (HPRD) [PMID 15174051]; ADRA1B (HPRD) [PMID 15174051]; AGA (HPRD) [PMID 15174051]; AGPAT1 (BioGRID) [PMID 33961781]; AHSG (HPRD) [PMID 15174051]; AKR7A2 (HPRD) [PMID 9576847]; ALB (IntAct/BioGRID/HPRD) [PMID 15174051]; AMBP (HPRD) [PMID 9183005]; AMPD3 (HPRD) [PMID 15174051]; AP1M1 (HPRD) [PMID 15174051]; AP4E1 (HPRD) [PMID 15174051]; APOA1 (HPRD) [PMID 15174051]; APOA2 (HPRD) [PMID 15174051]; APOA4 (HPRD) [PMID 15174051]; APOC1 (HPRD) [PMID 15174051]; APOC2 (HPRD) [PMID 15174051]; APOC3 (BioGRID/HPRD) [PMID 15174051, 24981860]; APOE (HPRD) [PMID 15174051]; APP (IntAct) [PMID 32814053]; ATM (HPRD) [PMID 15174051]; BBC3 (HPRD) [PMID 15174051]; BIRC3 (BioGRID) [PMID 30948266]; BZW2 (BIND) [PMID 15311268].
F2 interacts with C1QBP (IntAct) [PMID 8900153]; C6 (HPRD) [PMID 3192535]; CABLES1 (HPRD) [PMID 15174051]; CAMTA1 (HPRD) [PMID 15174051]; CCR1 (BioGRID) [PMID 33961781]; CD63 (BIND) [PMID 1920434]; CDC45 (HPRD) [PMID 15174051]; CDCP1 (HPRD) [PMID 15174051]; CEP44 (HPRD) [PMID 15174051]; CFB (HPRD) [PMID 15174051]; CFD (HPRD) [PMID 15174051]; CFH (HPRD) [PMID 15174051]; CGAS (BioGRID) [PMID 30471916]; CHAMP1 (IntAct/BioGRID) [PMID 24981860]; CHKB (HPRD) [PMID 15174051]; CLCA2 (HPRD) [PMID 15174051]; CNOT1 (HPRD) [PMID 15174051]; CPB2 (BioGRID/HPRD) [PMID 8663147, 10777524]; CRB1 (HPRD) [PMID 15174051]; CREBBP (BioGRID) [PMID 9482849]; CROT (HPRD) [PMID 15174051]; CSPG5 (BIND) [PMID 1920434]; CST3 (HPRD) [PMID 15174051]; CTNNB1 (BioGRID) [PMID 11916967]; CTSL (HPRD) [PMID 15174051].
F2 interacts with DCD (HPRD) [PMID 15174051]; DDC (IntAct) [PMID 12864730]; DDIT3 (IntAct/BioGRID) [PMID 21988832]; DERL1 (HPRD) [PMID 15174051]; DGKG (HPRD) [PMID 15174051]; DICER1 (HPRD) [PMID 15174051]; DMD (HPRD) [PMID 15174051]; DPAGT1 (BIND) [PMID 8136362]; DPEP1 (BIND) [PMID 8136362]; DPH2 (BIND) [PMID 8136362]; DXO (BIND) [PMID 8136362]; F10 (BioGRID) [PMID 24981860, 35114109]; F11 (HPRD) [PMID 1652157]; F13A1 (HPRD) [PMID 9546612]; F2R (BIND/IntAct/DIP/HPRD) [PMID 8136362, 10644723, 15707890, 18250335]; F2RL1 (HPRD) [PMID 10978167]; F2RL2 (HPRD) [PMID 12732212]; F2RL3 (HPRD) [PMID 12732212]; F5 (BioGRID/HPRD) [PMID 9032460]; F7 (HPRD) [PMID 15174051]; F8 (IntAct/DIP/HPRD) [PMID 10350471, 18492805]; F9 (HPRD) [PMID 15039440]; FGA (BIND/IntAct/BioGRID/HPRD) [PMID 1560020, 1587268, 1920434, 2133223, 10739913, 15174051 and 1 more]; FN1 (BioGRID/HPRD) [PMID 15174051, 23750785]; FOXM1 (BIND) [PMID 8499567].
F2 interacts with GABBR1 (HPRD) [PMID 15174051]; GARIN5B (HPRD) [PMID 15174051]; GCLC (BIND) [PMID 1856869]; GCLM (BIND) [PMID 1856869]; GCN1 (HPRD) [PMID 15174051]; GFAP (HPRD) [PMID 15174051]; GGCX (HPRD) [PMID 3944102]; GJC2 (HPRD) [PMID 15174051]; GOT1 (BioGRID) [PMID 33961781]; GP1BA (BIND/IntAct/HPRD) [PMID 2933256, 12855810, 12855811]; GP5 (HPRD) [PMID 9129030]; GRAP2 (HPRD) [PMID 15174051]; GSN (HPRD) [PMID 15174051]; HBE1 (BIND); HGFAC (HPRD) [PMID 8226803]; HNMT (BIND) [PMID 2583108]; HP (HPRD) [PMID 15174051]; HPX (HPRD) [PMID 15174051]; IGDCC4 (HPRD) [PMID 15174051]; IGFBP3 (HPRD) [PMID 8843739]; IGFBP5 (HPRD) [PMID 9528953]; IGHG1 (HPRD) [PMID 15174051]; IGKC (HPRD) [PMID 15174051]; INHBE (BioGRID) [PMID 33961781]; ITGA2 (HPRD) [PMID 15174051].
F2 interacts with ITGA2B (BioGRID/HPRD) [PMID 11487023]; ITGA5 (HPRD) [PMID 9864377]; ITGB3 (HPRD) [PMID 9864377]; ITGB5 (HPRD) [PMID 15174051]; ITIH1 (HPRD) [PMID 15174051]; JARID2 (HPRD) [PMID 15174051]; KCNMA1 (HPRD) [PMID 15174051]; KLK3 (HPRD) [PMID 15174051]; KNG1 (BIND/HPRD) [PMID 1652157, 12598231]; KRT1 (HPRD) [PMID 15174051]; KRT10 (HPRD) [PMID 15174051]; KRT13 (HPRD) [PMID 15174051]; KRT14 (HPRD) [PMID 15174051]; KRT16 (HPRD) [PMID 15174051]; KRT5 (HPRD) [PMID 15174051]; KRT6A (HPRD) [PMID 15174051]; KRT6B (HPRD) [PMID 15174051]; KRT9 (HPRD) [PMID 15174051]; LAMTOR3 (BIND) [PMID 9733491]; LAT (HPRD) [PMID 15174051]; LDB3 (HPRD) [PMID 15174051]; MAP3K11 (BIND) [PMID 15299700]; MAPT (BioGRID) [PMID 15542598]; MCM5 (BIND) [PMID 7853394]; MEGF8 (BIND).
F2 interacts with MIA2 (HPRD) [PMID 15174051]; MYL4 (HPRD) [PMID 15174051]; NCOA3 (HPRD) [PMID 15174051]; NELFE (BIND); NLRC4 (HPRD) [PMID 15174051]; NPHS1 (HPRD) [PMID 15174051]; NUPR1 (BioGRID) [PMID 32780723]; OBSL1 (HPRD) [PMID 15174051]; OR2T6 (HPRD) [PMID 15174051]; OR3A2 (HPRD) [PMID 15174051]; OR8D2 (HPRD) [PMID 15174051]; P2RX6 (BioGRID) [PMID 33961781]; PALB2 (HPRD) [PMID 15174051]; PCDH1 (HPRD) [PMID 15174051]; PCED1B (HPRD) [PMID 15174051]; PDE4B (HPRD) [PMID 15174051]; PDZRN4 (HPRD) [PMID 15174051]; PEG3 (HPRD) [PMID 15174051]; PF4V1 (HPRD) [PMID 15174051]; PLA2G4B (BIND); PLA2G4F (HPRD) [PMID 15174051]; PLAG1 (HPRD) [PMID 15174051]; PLAT (BioGRID) [PMID 10543954]; PLAU (HPRD) [PMID 10996659]; POU6F2 (HPRD) [PMID 15174051].
F2 interacts with PPBP (HPRD) [PMID 15174051]; PRG4 (HPRD) [PMID 15174051]; PRKN (BioGRID) [PMID 35509820]; PROC (HPRD) [PMID 2544585]; PROS1 (HPRD) [PMID 12490286]; PROZ (HPRD) [PMID 2040612]; PRSS3 (HPRD) [PMID 15174051]; PSMD2 (BIND); QTRT2 (HPRD) [PMID 15174051]; RAF1 (BioGRID) [PMID 36244648]; RANBP2 (HPRD) [PMID 15174051]; RANBP3 (HPRD) [PMID 15174051]; RESF1 (HPRD) [PMID 15174051]; RLF (HPRD) [PMID 15174051]; RYR2 (HPRD) [PMID 15174051]; SACS (HPRD) [PMID 15174051]; SCAF1 (HPRD) [PMID 15174051]; SCN5A (HPRD) [PMID 15174051]; SEC61B (HPRD) [PMID 15174051]; SEMA6C (HPRD) [PMID 15174051]; SERPINA5 (IntAct/DIP/HPRD) [PMID 12878585, 18362344]; SERPINB6 (BioGRID/HPRD) [PMID 8415716]; SERPINB8 (HPRD) [PMID 9402754]; SERPINC1 (BIND/IntAct/HPRD) [PMID 3800906, 15311268, 15311269]; SERPIND1 (BIND/BioGRID/HPRD) [PMID 2760054, 11796824, 12169660].
F2 interacts with SERPINE1 (BioGRID/HPRD) [PMID 10543954, 12709053]; SERPINE2 (HPRD) [PMID 12106474]; SERPING1 (BioGRID/HPRD) [PMID 11460008, 15174051]; SETX (HPRD) [PMID 15174051]; SGO2 (HPRD) [PMID 15174051]; SH3BP5 (HPRD) [PMID 15174051]; SLA2 (HPRD) [PMID 15174051]; SLC1A5 (HPRD) [PMID 15174051]; SLC25A13 (HPRD) [PMID 15174051]; SLC9A8 (HPRD) [PMID 15174051]; SORBS3 (HPRD) [PMID 15174051]; SPAST (HPRD) [PMID 15174051]; SPATA31A7 (HPRD) [PMID 15174051]; SPP1 (IntAct/BioGRID/HPRD) [PMID 11375993, 25241761]; ST13 (BioGRID/HPRD) [PMID 11687574, 15174051]; TCOF1 (BIND) [PMID 8939759]; THBD (BIND/IntAct/BioGRID/HPRD) [PMID 1856869, 2544585, 7615164, 7947765, 8605148, 8663147 and 5 more]; THBS1 (BioGRID/HPRD) [PMID 2435757]; THRAP3 (HPRD) [PMID 15174051]; TIAM1 (HPRD) [PMID 15174051]; TLN2 (HPRD) [PMID 15174051]; TMEM115 (HPRD) [PMID 15174051]; TRAPPC11 (HPRD) [PMID 15174051]; TRIM31 (BioGRID) [PMID 34650049]; TSC22D1 (HPRD) [PMID 15174051].
F2 interacts with TTN (HPRD) [PMID 15174051]; TTPAL (HPRD) [PMID 15174051]; TTR (HPRD) [PMID 15174051]; UBE2U (BioGRID) [PMID 33961781]; VTN (HPRD) [PMID 11796824]; YWHAQ (IntAct/BioGRID) [PMID 28514442, 33961781]; ZNF232 (HPRD) [PMID 15174051]; ZNF292 (HPRD) [PMID 15174051]; ZRANB1 (BioGRID) [PMID 35944360].